# determination of dorsal/ventral asymmetry

Organism: Danio rerio
Source: Gene Ontology annotations
Aspect: biological process
Evidence codes: IDA direct assay; IGI genetic interaction; IMP mutant phenotype

Determination of asymmetry from the dorsal to the ventral side; as, the dorsoventral axis.

Genes annotated directly (2):
- ctnnb1 (catenin beta 1): acts upstream of or within, IDA PMID:12642489; IMP PMID:12642489
- smad5 (SMAD family member 5): acts upstream of or within, IGI with bmp2b PMID:10207140

Further genes annotated to more specific terms (27):
- admp (anti-dorsalizing morphogenic protein)
- robo3 (roundabout, axon guidance receptor, homolog 3 (Drosophila))
- ppp4cb (protein phosphatase 4, catalytic subunit b)
- ppp4ca (protein phosphatase 4, catalytic subunit a)
- smad4a (SMAD family member 4a)
- wnt8a (wingless-type MMTV integration site family, member 8a)
- ankrd6b (ankyrin repeat domain 6b)
- map2k4a (mitogen-activated protein kinase kinase 4a)
- hdac1 (histone deacetylase 1)
- mapk8b (mitogen-activated protein kinase 8b)
- tll1 (tolloid-like 1)
- acvr1l (activin A receptor, type 1 like)
- chrd (chordin)
- max (myc associated factor X)
- gdf6a (growth differentiation factor 6a)
- atl1 (atlastin GTPase 1)
- aida (axin interactor, dorsalization associated)
- ift46 (intraflagellar transport 46 homolog (Chlamydomonas))
- eomesa (eomesodermin homolog a)
- twsg1b (twisted gastrulation BMP signaling modulator 1b)
- bmpr1ba (bone morphogenetic protein receptor type 1Ba)
- fgf8a (fibroblast growth factor 8a)
- acvrl1 (activin A receptor like type 1)
- gid8b (GID complex subunit 8 homolog b (S. cerevisiae))
- map3k4 (mitogen-activated protein kinase kinase kinase 4)
- fsta (follistatin a)
- gid8a (GID complex subunit 8 homolog a (S. cerevisiae))

Identifier: GO:0048262
Synonyms: determination of dorsal-ventral asymmetry; determination of dorsoventral asymmetry
Parent terms: is a determination of bilateral symmetry; part of dorsal/ventral pattern formation
Child terms with annotated genes: determination of dorsal identity (12); determination of ventral identity (16)
